Organism: Homo sapiens
Source: MSigDB 2026.2.Hs, GO biological process

Members (9):
AKTIP, BMP4, DTX3L, GSK3B, IDE, NVL, RAPGEF2, TRIM21, USP9X

Gene set: GOBP_POSITIVE_REGULATION_OF_PROTEIN_BINDING
positive regulation of protein binding
Exact source: GO:0032092
